ZNF442 (zinc finger protein 442)
Homo sapiens, ChEA3 tissue library, pancreas

Content: genes co-expressed with the factor in samples of this tissue

Co-expressed genes (300):
RNF32, RPL31P20, NPM1P30, ASB15, ATP6V0A2, BRD7P4, ZNF382, UBQLN1P1, PDZK1P1, RP11-834C11.7, RPL12P20, DNAJB7, ZNF774, COX6CP13, PPP2R2B, CTB-118P15.3, UPB1, NUTM2HP, BTBD18, REV3L, SPATA6L, RP11-82O19.2, FKBP1AP2, SMG1P1, NPIPB4,
RP11-537I16.2, HERC2P5, RLIMP1, MTND2P2, AC069063.2, GS1-115G20.2, MTND5P26, PBOV1, LRP2BP, AAK1, SUMO2P14, ZNF292, AC008074.1, ACKR2, RP11-382B18.5, AC004893.10, RP11-216M21.1, ATP5MFP6, HERC2P8, ZNF571, DAO, BP-21201H5.1, ORC4, TAC4, DAPK2,
PABPC1P11, MTRNR2L6, JMJD1C, TSTD2, RP11-226E21.4, ZC3H14, RICTOR, FAM241A, VN1R17P, ESR2, RP11-34H11.6, MTCO1P19, MAPK6P3, RP11-382A20.1, MFSD1P1, GPATCH2L, LRRC37B, KMT2C, RP11-1113C11.2, REL, CBLL2, AKAP6, AP000687.1, CNKSR3, AGO3,
EIF4BP5, RP11-182I10.1, EFCAB5, NPAP1, OPRM1, LHFPL5, SMG1P4, USF3, DENND4A, RALGAPA1P1, MTRNR2L10, ZNF791, CTD-2325K12.1, TET2, PSMD8P1, MTCO3P44, TPM3P1, EIF4BP2, GARS1P1, C1QTNF7, RP5-859I17.3, RP11-30B1.1, ATXN7, SOX5, SLC35F4,
RP11-667K14.8, RP11-393I2.2, HSPD1P11, MTCYBP32, SLC10A5, AGXT, DDX18P5, MBD5, SPRED3, MYO16, MEGF11, ZNF555, CARINH, SLC4A5, KCNAB1, RP11-332O19.2, DNAJC19P1, NPIPB6, RP11-157L3.6, MTRNR2L1, KCNJ9, GSG1, SLC24A1, RP11-271K11.5, RP11-551L14.4,
USP49, FOXP1, PHF21A, RPL36AP48, ZNF19, ASH1L, MTND4P34, NPY6RP, CFL1P1, MTCYBP3, MTND5P2, IFNNP, EIF2AP4, CNGB3, AP000662.9, SERPINA10, MASP2, ZNF101P2, AC000362.1, RP11-113D19.9, LCOR, NEBL, IRAK1BP1, HELZ, MTND4P14,
AC004076.7, XPNPEP3, AC073333.1, POU6F2, KCNJ6, MDM4, CXCR6, RP11-571F15.2, DNAJC19P5, CTD-2014N11.2, RP11-383J24.2, ZNF490, RP11-548H18.2, RPL7P57, MTND1P3, SUMO2P8, IDI2, GJB7, RP11-927P21.6, CHRM5, TAS2R15P, RP11-392A14.9, MORC4, OPHN1, MTRNR2L12,
MTND6P10, AP000860.2, MTND4LP16, ATP8B5P, HNRNPA1P68, HYDIN2, RP11-20I6.1, RP11-927P21.12, RP1L1, SYF2P2, RP11-365D9.1, ABI2, CTD-2339M3.1, ATP9B, ZNF655, MTCO2P11, CYP8B1, RP11-153M7.3, SEPTIN7P2, PLGLB1, RP11-504P24.3, PCM1, HMGB3P7, ETF1P2, SMG1,
ZNF90P2, ALMS1, PDE6A, TIGD1, MTND1P11, TYW5, RPS12P27, RIMS2, AMMECR1LP1, RP11-852E15.1, CNNM2, OCLM, OR1D2, DSCAM, ZC3H6, GNRHR2, EYS, RP11-568J23.7, UBE2Q2P8, RP11-328C8.2, RP11-573M3.3, EEF1B2P7, FAM184B, WDFY2, NHLRC2,
KMT2A, PCDHGA8, OMG, EBLN2, AGO2, BACH2, NIM1K, TRPM6, MTND5P14, DDHD1, PLCD4, LHFPL7, HIGD1AP17, HIVEP1, AP004289.2, NCBP3, RP11-713H12.2, AMD1P4, VN1R82P, TNRC6B, ZNF891, TSPAN19, MTND4P10, CRYBB2P1, TAS2R63P,
DTNA, RP5-926E3.1, RP11-448K10.1, RP11-210H10__A.1, ZNF529, CEP68, COX18, RP11-12A20.11, IQCN, POU5F2, FBXO24, RP11-289A15.1, CTD-2560C21.1, RP11-639F1.3, OLA1P1, RP11-359I18.1, FAM167A, CACNB2, RP11-104H15.12, SKINT1L, RP11-529H22.1, SNRPEP9, RP11-382D8.3, DIP2C-AS1, CTA-298G8.2,
RP11-1023L17.1, XKR4, AC016549.1, RP11-492I2.1, SPIN2A, FAM47E, RP11-317F20.2, RP11-44D5.1, TRIM33, ZNF483, PPP3R2, RP11-334A14.2, HSPE1P28, RP11-484L7.2, HADHAP1, FCF1P4, ATXN3, NDUFAF5, SSBP2, ETV6, AC131056.6, RNF150, MTRNR2L11, MTRNR2L8, AIG1P1
